microRNA set: GO0006511 ubiquitin dependent protein catabolic process
Species: Mus musculus
Database: miEAA, miRWalk GO mature

microRNAs (27):
mmu-let-7b-5p, mmu-miR-124-3p, mmu-miR-136-5p, mmu-miR-149-5p, mmu-miR-15a-5p, mmu-miR-17-5p, mmu-miR-181a-5p, mmu-miR-190a-5p, mmu-miR-19b-3p, mmu-miR-223-3p, mmu-miR-24-3p, mmu-miR-26a-5p, mmu-miR-298-5p, mmu-miR-301b-3p, mmu-miR-30e-5p, mmu-miR-324-3p, mmu-miR-340-5p, mmu-miR-34b-5p, mmu-miR-351-5p, mmu-miR-362-5p, mmu-miR-375-3p, mmu-miR-425-5p, mmu-miR-483-3p, mmu-miR-541-5p, mmu-miR-758-3p,
mmu-miR-7b-5p, mmu-miR-9-5p
